Organism: Homo sapiens
Source: Enrichr library TargetScan microRNA 2017
Set type: predicted targets of a microRNA
Resource: http://www.targetscan.org/

Genes (708):
ABCA3, ABO, ACAA1, ACD, ACVR2B, ADAM9, ADAMTS17, ADAP2, ADAR, ADARB2, ADAT1, ADCY1, ADCY2, ADCY5, ADCYAP1R1, ADM2, AFF2, AFG2A, AGPAT5, AHDC1, AJAP1, AK4, AKR1C3, AKT2, ALDH5A1,
ALG6, ALKBH1, AMIGO3, AMMECR1L, AMOTL1, ANK2, ANKRD24, APBA2, APMAP, APOL4, ARC, ARHGAP27, ARHGAP36, ARHGEF17, ARHGEF18, ARHGEF2, ARID1B, ASAP1, ATAD1, ATCAY, ATP11A, ATP2A3, ATP2B4, ATP6V0E2, ATXN1L,
ATXN7L1, B3GNT6, BACE1, BACH2, BAG2, BCL2L11, BCL2L2, BCL7A, BCL7B, BDKRB2, BEAN1, BEST2, BEST3, BMP2, BRD3, BTBD2, BTBD9, C19orf18, C1orf159, C1orf21, C1QTNF8, C20orf203, C2CD4C, CA4, CAB39,
CACNA1E, CAMK2G, CAMKK1, CAMSAP1, CAPN12, CAPN15, CASP3, CC2D1B, CCDC117, CCDC28A, CCDC28B, CCDC50, CCDC69, CD36, CD99L2, CDC14B, CDC42EP3, CDIP1, CDR2L, CDS2, CDYL, CELF2, CELSR2, CEP104, CERK,
CFAP52, CGGBP1, CHID1, CHM, CHMP6, CHRDL1, CHRNA4, CHRNA5, CHRNB2, CHST10, CHST6, CIDEA, CIPC, CLASP1, CLDN23, CLEC3A, CLEC4G, CLIP2, CLN8, CLSTN3, CNIH3, COL12A1, COL4A5, COMMD6, COMMD9,
COPS7A, CORO2A, COXFA4L2, CR1, CREB3, CREB3L3, CREG2, CRLF1, CRP, CSDC2, CSNK1G2, CSRNP3, CSTPP1, CTIF, CUX2, CYB561A3, CYTH1, CYTH3, DAPK2, DAZAP1, DBT, DCAF11, DCLK1, DECR2, DEFB1,
DEFB132, DENND1A, DGCR2, DIDO1, DIPK1A, DKK3, DLG1, DLGAP2, DLGAP4, DMD, DNAJC21, DNAJC30, DNAJC5, DOT1L, DRAXIN, DST, DUSP4, EBF4, ECE1, EDC3, EEPD1, EHD2, EIF2S1, EIF4E2, EIF4EBP2,
ELAVL3, ELOA, EMC1, EMC8, EOGT, EOLA1, EOLA2, EP400, EPG5, EPS8L2, ERG, ERG28, EZR, FAM120B, FAM131A, FAM174B, FAM53B, FANCC, FARP2, FAT2, FBLN2, FBLN7, FBXL20, FBXO25, FBXO31,
FBXO45, FBXW2, FBXW5, FFAR4, FGF12, FGF7, FGFRL1, FIMP1, FKBP5, FLRT1, FLRT2, FLT1, FLYWCH1, FNBP1, FOXE1, FOXF1, FOXG1, FOXI2, FOXK1, FOXP1, FPGT, FXYD3, GAB2, GABPA, GATA5,
GFRA2, GID8, GIT2, GNB5, GNG7, GNPAT, GPAT4, GPBP1, GPR146, GPR83, GPRIN1, GRAMD1A, GRAP, GRIK3, GRIN2C, HFE, HK2, HLA-DQB1, HLCS, HMGB3, HOATZ, HOOK3, HOXB4, HOXB9, HOXD8,
HRH4, HS6ST3, HSF2, HTRA3, IDH3G, IFFO1, IGF1, IGF1R, IGF2, IGF2BP3, IL16, IL17RA, IL18R1, IL22RA2, IL31RA, IL3RA, IL6R, INF2, INHBB, INO80D, IQGAP2, IRAK3, IRX6, ITSN2, JMJD7-PLA2G4B,
JPH3, JPT1, KAT6A, KBTBD11, KCNA7, KCNAB3, KCNJ5-AS1, KCNQ4, KCTD15, KDM4B, KDM8, KIAA0232, KIAA1210, KIAA2013, KIF1B, KIF26A, KLHL22, KLK10, KPNA1, KPNB1, LAMP1, LARP1, LASP1, LBH, LCMT2,
LEFTY2, LEP, LEPROT, LGALS9, LGALS9C, LGI4, LHX1, LHX5, LILRB1, LILRB2, LILRB3, LIMK1, LINC02693, LINC02897, LINC03040, LMNB2, LMX1B, LONRF2, LPAR5, LRCH1, LRRC32, LRRC4B, LRRFIP1, MALL, MAP4,
MAPK1, MAPK10, MAPK9, MAPKAPK2, MAPKAPK3, MARCHF3, MATN1, MBP, MCF2L2, MDFI, MED26, MED27, MEOX1, MEPCE, METTL9, MFRP, MFSD12, MGME1, MGRN1, MIER2, MLEC, MMP11, MOB2, MOB3A, MOB3C,
MPIG6B, MRM3, MRPL12, MRS2, MRTFA, MSH5, MTFMT, MUC4, MVB12B, MXI1, MYCBP2, MYF6, MYLIP, MYLK4, MYO9B, MYOCD, MYOD1, NACC1, NANOS1, NAP1L5, NCBP1, NCOR2, NDRG4, NDUFA11, NELL1,
NEUROD2, NFATC1, NFIX, NGEF, NINJ1, NKIRAS2, NKX2-5, NLGN2, NLGN3, NLGN4X, NME4, NOS3, NPLOC4, NR1H2, NR2E3, NRIP3, NSUN5, NTN1, NUDT8, NUTM2G, ODAD1, OLIG1, ORAI2, ORMDL3, OSBPL5,
OSBPL9, OSM, PABIR2, PACSIN2, PADI3, PAFAH1B1, PAFAH2, PAK6, PALD1, PALM2AKAP2, PAN3, PAX6, PBDC1, PCARE, PCSK9, PDCD2, PDE7B, PDGFRA, PDGFRB, PDIA3, PDPK1, PDXK, PEAR1, PER2, PGBDF,
PGD, PGM3, PHACTR2, PHB1, PHETA2, PHF20, PHF21B, PHF8, PI15, PI4K2A, PIAS4, PIK3R1, PIP4K2A, PLA2G4B, PLCB3, PLCXD1, PLEKHG1, PLIN5, PLK2, POFUT1, POLE, POP4, POU2F2, POU3F2, PPARA,
PPARGC1B, PPM1M, PRDM12, PRKCA, PRKN, PROM1, PROZ, PRRG2, PRRT2, PRSS33, PRUNE2, PSAPL1, PTCH2, PTGR3, PTGS1, PTK6, PTPN21, PTPN5, PTPN7, PTPRE, PTPRF, PXMP4, PYCR1, QRFPR, R3HDM4,
RAB11FIP4, RAB1A, RAB37, RAB3GAP1, RAB40C, RAB5B, RABGAP1, RAI1, RALGAPA2, RANBP17, RANBP3, RAP2A, RAPGEF5, RASA4, RASL10A, RASSF3, RBM15B, RBM19, RBM20, RBM22, RCAN2, REEP6, REM2, RGS6, RHO,
RHPN1, RIMBP2, RIMKLA, RIN3, RIPK1, RIPK4, RNF11, RNF168, RNF169, RNF213, RNF220, RNF26, RNF44, RNPS1, RP1L1, RPRM, RPTOR, RRM2, RRP7A, RSPO1, RTN4RL1, RTP1, RUNX1, RXRA, S1PR4,
SACM1L, SALL1, SBF2, SBNO1, SCN5A, SCNN1A, SCRN1, SDCCAG8, SDR16C5, SEC14L3, SEC22C, SEMA3A, SEMA6D, SERINC5, SERTAD2, SETD4, SETX, SFMBT1, SFMBT2, SFSWAP, SH3PXD2B, SH3RF1, SH3RF3, SHC3, SHOX2,
SIAH3, SIK3, SIM2, SIRT5, SKA1, SLC10A7, SLC12A7, SLC22A23, SLC23A1, SLC25A10, SLC25A44, SLC25A6, SLC26A1, SLC2A4, SLC36A1, SLC45A4, SLC48A1, SLC6A1, SLC6A6, SLC6A7, SLC7A1, SLC7A11, SLC7A14, SLC7A5, SLC8A3,
SLC9A6, SLCO3A1, SMG5, SMPD3, SMTN, SOCS1, SOCS4, SOST, SOX15, SOX4, SPACA4, SPATA31C1, SPATA31C2, SPATA33, SPIN4, SPTBN1, SPTBN5, SPTLC1, SRSF1, SSTR1, STARD3, STARD5, STC2, STK4, STN1,
STPG1, STRN, STX16, STX3, STXBP4, SUSD3, SYN3, SYNJ2, TAFA5, TBC1D22A, TBC1D9B, TBX2, TCEANC2, TCF21, TDRD6, TENM2, TF, TGFB3, TGFBR1, THAP3, THNSL2, TIMM10B, TLK1, TMEM120B, TMEM151A,
TMEM209, TMEM248, TMEM43, TMTC1, TNRC6B, TNS1, TOMM40, TOMM6, TOP3A, TPPP, TPX2, TRAF1, TRAK2, TRAPPC10, TRAPPC9, TRIM23, TRIM54, TRIM65, TRIM8, TRIM9, TRPM2, TRPM7, TRPV1, TSC1, TSHZ2,
TSPEAR, TTLL4, TUFT1, TYSND1, UBALD1, UBL4B, UBN2, UCK1, UHRF1, UNC5A, UNC5C, UPF3A, URGCP, USF2, USP20, USP27X, UTP25, VGLL3, VNN1, VPS26C, VPS39, VPS53, VSTM4, VWA1, VWA3A,
WARS1, WASF2, WDFY1, WIPI2, WNT11, WNT8B, WSCD2, WWC2, WWOX, XKR4, YIF1B, YWHAG, ZBTB14, ZBTB39, ZBTB40, ZBTB7B, ZFAND2A, ZHX3, ZIK1, ZMYND8, ZNF33A, ZNF341, ZNF362, ZNF425, ZNF471,
ZNF510, ZNF521, ZNF557, ZNF664, ZNF696, ZNF704, ZNF805, ZSCAN23

Set: hsa-miR-4520a-5p
